Organism: Gallus gallus
Source: Gene Ontology annotations
Aspect: cellular component
Evidence codes: IBA biological aspect of ancestor; IEA electronic annotation

Genes annotated directly (2):
- TIMELESS (timeless circadian clock): part of, IBA; IEA
- TIPIN (TIMELESS interacting protein): part of, IBA; IEA

GO term: replication fork protection complex
A heterotrimeric replication-pausing complex conserved in eukaryotes and associated with the replication fork; the complex stabilizes stalled replication forks and is thought to be involved in coordinating leading- and lagging-strand synthesis and in replication checkpoint signaling. Required for maximal fork speed both in vivo and in vitro.
Identifier: GO:0031298
Synonyms: fork pausing complex; FPC
Parent terms: is a nuclear protein-containing complex; part of nuclear replication fork
